# Anencephaly 2

Organism: Rattus norvegicus
Source: Rat Genome Database disease ontology annotations
Evidence codes: ISO sequence orthology

A severe neural tube defect caused by failure of neural tube closure anteriorly. Caused by homozygous mutation in the NUAK2 gene on chromosome 1q32. (OMIM)

Genes annotated directly (1):
- Nuak2 (NUAK family kinase 2): ISO from OMIM; ISO from ClinVar PMID:25741868

Identifier: DOID:9007291
Synonyms: ANPH2
Parent terms: is a anencephaly
